negative regulation of innate immune response
Bos taurus, Gene Ontology annotations

Any process that stops, prevents, or reduces the frequency, rate or extent of the innate immune response.

Identifier: GO:0045824
Synonyms: down regulation of innate immune response; down-regulation of innate immune response; downregulation of innate immune response
Parent terms: is a negative regulation of response to biotic stimulus; is a negative regulation of defense response; is a negative regulation of response to external stimulus; is a regulation of innate immune response; is a negative regulation of immune response
Regulates: negatively regulates innate immune response
Child terms with annotated genes: negative regulation of complement activation, lectin pathway (1); negative regulation of natural killer cell mediated immunity (8); negative regulation of complement activation, alternative pathway (1); negative regulation of respiratory burst involved in inflammatory response (1); negative regulation of response to type II interferon (3); negative regulation of type I interferon-mediated signaling pathway (12); negative regulation of antifungal innate immune response (2)
Aspect: biological process
Evidence codes: IBA biological aspect of ancestor; IEA electronic annotation; ISS sequence or structural similarity

Genes annotated directly (9):
- ACOD1 (aconitate decarboxylase 1): involved in, IBA
- CACTIN (cactin, spliceosome C complex subunit): involved in, IBA
- NMI (N-myc and STAT interactor): involved in, IEA; ISS
- PARP1 (poly(ADP-ribose) polymerase 1): involved in, ISS
- PIM1 (Pim-1 proto-oncogene, serine/threonine kinase): involved in, ISS
- SFN (stratifin): involved in, ISS; IEA
- TRAFD1 (TRAF-type zinc finger domain containing 1): involved in, ISS; IBA
- TREX1 (three prime repair exonuclease 1): involved in, IEA; ISS
- TRIM21 (tripartite motif containing 21): involved in, ISS

Genes annotated directly: involved in, IEA (13):
DHX58, IRAK3, TYRO3, MUL1, DRD2, TNFAIP3, DTX4, YWHAZ, ZDHHC18, GRN, USP38, CEP63, LYAR

Further genes annotated to more specific terms (24):
TIGIT YTHDF2 ISG15 MMP12 STAT2 TGFB1 NECTIN4 PTPN2 METTL3 OTOP1 NLRC5 SERPINB9 NECTIN2 PARP14 SAMHD1 VSIG4 GRB2 USP15 KLRD1 FAM3A ARRB2 SERPING1 CNOT7 DCST1
